microRNA set: Sphingolipid signaling pathway
Species: Mus musculus
Database: miEAA, KEGG mature

microRNAs (246):
mmu-miR-302d-3p, mmu-miR-709, mmu-miR-883b-5p, mmu-miR-344d-3p, mmu-miR-883a-3p, mmu-miR-582-5p, mmu-miR-210-3p, mmu-miR-29b-1-5p, mmu-miR-669m-5p, mmu-miR-876-5p, mmu-miR-466h-5p, mmu-miR-665-3p, mmu-miR-758-3p, mmu-miR-3100-5p, mmu-miR-466b-3p, mmu-miR-19b-3p, mmu-miR-495-3p, mmu-miR-1927, mmu-miR-1192, mmu-miR-696, mmu-miR-125a-5p, mmu-miR-497a-5p, mmu-miR-217-5p, mmu-miR-3089-5p, mmu-miR-5127,
mmu-miR-296-3p, mmu-miR-181c-5p, mmu-miR-3110-5p, mmu-miR-92a-2-5p, mmu-miR-466o-3p, mmu-miR-466c-3p, mmu-miR-499-5p, mmu-miR-31-5p, mmu-miR-146b-5p, mmu-miR-23a-3p, mmu-miR-1306-5p, mmu-miR-155-5p, mmu-miR-3098-3p, mmu-miR-429-3p, mmu-miR-450b-3p, mmu-miR-126a-3p, mmu-miR-669o-3p, mmu-miR-466q, mmu-miR-302b-3p, mmu-miR-410-3p, mmu-miR-377-3p, mmu-miR-3473a, mmu-miR-297c-5p, mmu-miR-15a-5p, mmu-miR-344f-3p,
mmu-miR-291a-3p, mmu-miR-129-1-3p, mmu-miR-692, mmu-miR-126a-5p, mmu-miR-34a-5p, mmu-miR-29b-3p, mmu-miR-466i-5p, mmu-miR-741-3p, mmu-miR-486a-5p, mmu-miR-344e-3p, mmu-miR-34b-5p, mmu-miR-181d-5p, mmu-miR-138-5p, mmu-miR-124-3p, mmu-miR-133a-3p, mmu-miR-669c-5p, mmu-miR-574-5p, mmu-miR-3470b, mmu-miR-19a-3p, mmu-miR-5135, mmu-miR-1898, mmu-miR-190a-5p, mmu-miR-690, mmu-miR-302a-3p, mmu-miR-431-5p,
mmu-miR-101a-3p, mmu-miR-16-5p, mmu-miR-329-3p, mmu-miR-697, mmu-miR-106b-5p, mmu-miR-511-5p, mmu-miR-10a-5p, mmu-miR-185-5p, mmu-miR-880-3p, mmu-miR-20a-5p, mmu-miR-9-5p, mmu-miR-125b-5p, mmu-miR-291b-3p, mmu-miR-669n, mmu-miR-1199-5p, mmu-miR-374b-5p, mmu-miR-883b-3p, mmu-miR-1b-5p, mmu-miR-151-5p, mmu-miR-182-5p, mmu-miR-467f, mmu-miR-450b-5p, mmu-miR-1969, mmu-miR-674-5p, mmu-miR-466p-3p,
mmu-miR-340-5p, mmu-miR-544-3p, mmu-miR-873a-5p, mmu-miR-3473c, mmu-miR-301a-3p, mmu-miR-590-3p, mmu-miR-539-3p, mmu-miR-669m-3p, mmu-miR-214-3p, mmu-miR-203-3p, mmu-miR-143-3p, mmu-miR-181b-5p, mmu-miR-669a-3-3p, mmu-miR-466n-3p, mmu-miR-145a-5p, mmu-miR-466a-5p, mmu-miR-466i-3p, mmu-miR-195a-5p, mmu-miR-292a-5p, mmu-miR-466f-3p, mmu-miR-1904, mmu-miR-301b-3p, mmu-miR-1971, mmu-miR-3102-3p, mmu-miR-467a-5p,
mmu-miR-466f-5p, mmu-miR-17-5p, mmu-miR-541-5p, mmu-miR-494-3p, mmu-miR-687, mmu-miR-24-3p, mmu-miR-291b-5p, mmu-miR-324-3p, mmu-miR-7b-5p, mmu-miR-3085-3p, mmu-miR-3105-3p, mmu-miR-5110, mmu-miR-7a-2-3p, mmu-miR-669a-3p, mmu-miR-466d-5p, mmu-miR-103-3p, mmu-miR-27a-3p, mmu-miR-669f-3p, mmu-miR-136-5p, mmu-miR-297b-5p, mmu-miR-759, mmu-miR-466j, mmu-miR-712-5p, mmu-miR-29c-3p, mmu-miR-466d-3p,
mmu-miR-26b-5p, mmu-miR-742-3p, mmu-miR-381-3p, mmu-miR-878-5p, mmu-miR-466m-5p, mmu-miR-466l-3p, mmu-miR-129-5p, mmu-miR-466l-5p, mmu-miR-3095-5p, mmu-miR-3064-5p, mmu-miR-295-3p, mmu-miR-1953, mmu-miR-10b-5p, mmu-miR-205-5p, mmu-miR-466a-3p, mmu-miR-3065-5p, mmu-miR-216a-5p, mmu-miR-1981-5p, mmu-miR-467g, mmu-miR-30e-5p, mmu-miR-199a-3p, mmu-miR-3572-3p, mmu-miR-5101, mmu-miR-211-5p, mmu-miR-669b-5p,
mmu-miR-297a-5p, mmu-miR-669e-5p, mmu-miR-3093-5p, mmu-miR-378a-3p, mmu-miR-297b-3p, mmu-miR-362-5p, mmu-miR-1264-3p, mmu-miR-18a-5p, mmu-let-7b-5p, mmu-miR-150-5p, mmu-miR-223-3p, mmu-miR-148a-3p, mmu-miR-3087-3p, mmu-miR-503-5p, mmu-miR-23a-5p, mmu-miR-200b-3p, mmu-miR-298-5p, mmu-miR-466e-3p, mmu-miR-1195, mmu-miR-1955-3p, mmu-miR-5124a, mmu-miR-1187, mmu-miR-3103-3p, mmu-miR-451a, mmu-miR-3082-5p,
mmu-miR-339-5p, mmu-miR-342-5p, mmu-miR-466k, mmu-miR-466m-3p, mmu-miR-449a-5p, mmu-miR-3473d, mmu-miR-335-3p, mmu-miR-1936, mmu-miR-351-5p, mmu-miR-291a-5p, mmu-miR-706, mmu-miR-694, mmu-miR-362-3p, mmu-miR-1912-3p, mmu-miR-290a-5p, mmu-miR-3471, mmu-miR-3086-3p, mmu-miR-466e-5p, mmu-miR-208a-5p, mmu-miR-1896, mmu-miR-26a-5p, mmu-miR-883a-5p, mmu-miR-365-3p, mmu-miR-369-3p, mmu-miR-122-5p,
mmu-miR-294-3p, mmu-miR-105, mmu-miR-129-2-3p, mmu-miR-804, mmu-miR-511-3p, mmu-miR-141-3p, mmu-miR-425-5p, mmu-miR-149-5p, mmu-miR-7a-1-3p, mmu-miR-466p-5p, mmu-miR-882, mmu-miR-144-3p, mmu-miR-181a-5p, mmu-miR-133b-3p, mmu-miR-568, mmu-miR-21a-5p, mmu-miR-200c-3p, mmu-miR-5125, mmu-miR-204-5p, mmu-miR-152-3p, mmu-miR-3074-2-3p
